Organism: Homo sapiens
Source: Harmonizome dataset GDSC Cell Line Gene Expression Profiles
Set type: cell line
Association: gene-cell line associations by differential expression of gene across cell lines
Measurement: gene expression by microarray

High expression (386):
CDX2, SAP130, STXBP1, HS1BP3, ERCC3, DEAF1, WDR13, MAPRE1, NOC4L, SCML2, APH1A, NALF2, GRIP2, SLC11A1, GPATCH4, SV2C, HDAC6, ESD, KRT31, SH2B1, THBS4, VGLL4, SOX12, HRH4, KCTD13,
DDX54, CLUH, VPS72, TARS2, LIMS1, SF3B4, TFAP4, MCL1, NUFIP1, RRP8, NONO, SHC3, DUSP8, PGM5, SELENBP1, ENSA, PRPF3, ASB13, TPSD1, GOLPH3L, PKLR, WDR43, SUV39H1, TRAP1, DGCR5,
PAM16, RAB3IL1, SENP3, TSSC4, LTB4R2, DSPP, GTF3C5, HSD17B10, CIAPIN1, PRR14, WDR45, GTF3C2, MRPL23, SUCLG1, ADAMTS7, KCTD12, HOXC6, AXIN1, CS, ANKMY1, DARS1, HADHA, TNFSF11, GARNL3, USP27X,
KIF5A, KARS1, TMX4, MACROD1, HOXC11, CTIF, SET, ROBO3, TIMM22, GC, PRDM4, FARS2, LOC441204, TBX6, CYLC1, PPP6C, SPACA1, SNAPC4, ZNF142, ARG2, RNF122, RHOBTB1, ZFHX3, TBL3, HDC,
EXOSC2, WIF1, AAAS, PODXL2, RNPS1, RAC3, GPKOW, WDR33, NABP2, MRM1, MAP3K10, TSNAXIP1, RPUSD2, LAS1L, MEP1B, PRICKLE3, KRT33A, DSC1, TTLL12, PAX1, XPA, RPS13, SEMA3G, HTT, ALDOA,
OSBPL7, IGLC1, CRX, RFNG, PTDSS2, BAHD1, SLC25A14, PMPCA, CLEC1B, DUS1L, SIRT6, ABCA2, SYP, NT5C, EMX2, HTR4, PRDM8, CAMKK2, SMR3B, ECSIT, ZNF500, REXO4, ANKRD40, BCKDHA, SARM1,
GYS1, CCDC22, ORC6, HDAC5, RAB11FIP3, MARK4, IPPK, P2RX6, TBX10, PA2G4, DKFZP434A062, GTF3C1, DENND5A, MYL1, DND1, POLR2D, ENPP3, BIN1, RPL27, DCUN1D2, DIABLO, CEP83, ANP32B, WHRN, DCTPP1,
FAM120C, RPLP2, RPS7, AREG, KATNB1, MPST, PPFIA3, NRGN, TSPYL2, NAT10, SDK2, ZMYM3, GALR1, TSSK2, VPS4A, CKS2, CACNB1, UGT1A10, PLA2G2D, SIKE1, TPI1, LMX1B, CAD, GTPBP1, UBXN7,
PRM2, DPM2, STX17, ASIC1, EPB41L2, HAGH, FBXO4, CHD1L, MRPS2, PTPN18, LAPTM4B, APRT, TTLL5, COX7A2L, WDR3, STARD7, USP7, DCTN2, RBM3, RPRD2, TMEM97, CTAG2, EPN2, PKNOX2, BMP8A,
CA10, KLK2, RNF185, ASPHD1, NRN1, CCNB1IP1, HOXC8, PRKAB2, LLGL1, NAT9, PER1, MEF2D, HYMAI, PRAF2, AAK1, ENDOG, LDHA, STK24, CNNM3, CDK10, OGN, TSLIG3A, MAFG, OR7E19P, HBQ1,
EDC4, TEX13A, CAMKV, CNOT3, PHC3, RNF144A, MTHFR, HAPLN2, TTTY2, ARG1, FBXO11, NPM1, KIAA0894, TMEM35A, RPS15A, HOXD11, PAX5, MLLT1, CSRP2, FEZ2, HOXD4, POLR1G, APAF1, IRX5, RAMP3,
AMBN, E4F1, ARFIP2, OR10C1, FMO1, GABARAPL3, PLEKHO1, FUBP3, POU1F1, UCN, CCDC93, NEK3, EBP, SORBS3, ADCY1, PIDD1, TOMM34, ATP5MC2, LRFN4, EMD, NR6A1, EIF3F, CISD1, ZNF324B, PCDHB17P,
FLJ21369, MCRS1, SRRM2, AGTR2, ARHGAP17, DNAH3, IDH3G, DFFA, PI4KB, EFNA5, CD36, GGCX, STRADA, PPP1R3A, RPL10, RAPSN, FBXO41, FXR2, GPATCH3, CLCN7, MAPK3, ITPA, GATA1, MORF4L2, GAA,
PTPN1, RUNDC3A, ADAMTS20, SLC26A10P, XPO6, LRPPRC, LILRB2, BNIP3, FGF13, ZNF764, WNT10B, CHRND, NSMF, CASC3, GPC4, EDDM3B, ITGA2B, PIWIL2, MKS1, EFCAB14, B4GALT3, UBE2O, SV2A, NRXN1, GABRA2,
ENTR1, GEMIN7, F12, GDI1, BCORL1, HRAS, GATB, TRDMT1, ZBTB39, JMJD6, PREB, DENND1A, SIRT4, IMP4, GEMIN4, CNTF, PPP1R2C, BCKDK, KCNJ8, GNB3, MS4A4A, SMYD5, CRTC3, PHB2, RIPOR1,
OR1A1, KLHL11, HOXB1, SSR4, OR51E2, FGD1, ZC4H2, PRG4, HPX, SIGLEC1, APTX

Low expression (109):
CEP162 AP3B1 APIP RINT1 PDP1 WDR41 CDC37L1 SH3GLB1 ATP6AP2 GLMN GET1 ZNF706 PANK3 SRP9 GGPS1 SCFD1 DCTN4 FRYL MORC3 PIGN ASCC3 DARS2 NPTN ZNF473 E2F5
DCLRE1B STRN3 SDCCAG8 PIK3CD PKN2 TRIP12 ZC3HAV1 DMTF1 CCT6B BRWD1 PSMA2 ASF1A FAM149B1 WDR76 SOAT1 TMEM14B ARMC1 ASAP1 MED17 VPS13B ACBD3 LIAS PRDX3 SLC30A5 TTC1
TBC1D31 KCNJ5 ETV6 ZFR PPP1R12A UBE2W SH3BP4 RNF13 PSMC2 SELENOT RB1CC1 MEST MTRR HAT1 PLEKHF2 ADIPOR1 CLIP2 OSGEPL1 RMDN1 TCF7L1 SCRN3 SPATA7 BIRC2 TDP2 ACYP2
IARS1 ZBTB1 NFE2L2 BRIX1 AMPD3 KRIT1 MAP3K7 UBE2D4 MRPS15 CDC73 RIPK1 IL17RA CDC50A CSNK1A1 COG5 PAFAH1B2 UCHL5 GPBP1L1 METTL4 DCAF6 RIN2 POT1 CAND1 EEA1 ZNF12
PRKAG2 MKLN1 CLINT1 PPCDC B3GNT2 NIPA2 CD248 SRP54 ERBIN

Gene list: COLO-320-HSR
disease: colorectal adenocarcinoma (Cell Line Ontology, CLO_0002547)
